Organism: Homo sapiens
Source: Enrichr library huMAP
Set type: proteins that physically interact with the named protein or belong to its complex
Resource: http://proteincomplexes.org/

Genes (22):
- PGBD1 (piggyBac transposable element derived 1)
- SCAND1 (SCAN domain containing 1)
- SCAND3 (SCAN domain containing 3)
- ZKSCAN3 (zinc finger with KRAB and SCAN domains 3)
- ZKSCAN4 (zinc finger with KRAB and SCAN domains 4)
- ZNF174 (zinc finger protein 174)
- ZNF197 (zinc finger protein 197)
- ZNF202 (zinc finger protein 202)
- ZNF213 (zinc finger protein 213)
- ZNF215 (zinc finger protein 215)
- ZNF232 (zinc finger protein 232)
- ZNF24 (zinc finger protein 24)
- ZNF263 (zinc finger protein 263)
- ZNF394 (zinc finger protein 394)
- ZNF397 (zinc finger protein 397)
- ZNF449 (zinc finger protein 449)
- ZSCAN18 (zinc finger and SCAN domain containing 18)
- ZSCAN21 (zinc finger and SCAN domain containing 21)
- ZSCAN22 (zinc finger and SCAN domain containing 22)
- ZSCAN23 (zinc finger and SCAN domain containing 23)
- ZSCAN29 (zinc finger and SCAN domain containing 29)
- ZSCAN30 (zinc finger and SCAN domain containing 30)

Gene set: ZSCAN20
